# oxidoreductase activity

Organism: Sus scrofa
Source: Gene Ontology annotations
Aspect: molecular function
Further genes annotated only to more specific terms: 481
Evidence codes: IBA biological aspect of ancestor; IDA direct assay; IEA electronic annotation; ISS sequence or structural similarity

Catalysis of an oxidation-reduction (redox) reaction, a reversible chemical reaction in which the oxidation state of an atom or atoms within a molecule is altered. One substrate acts as a hydrogen or electron donor and becomes oxidized, while the other acts as hydrogen or electron acceptor and becomes reduced.

Genes annotated directly (4):
- ETFDH (electron transfer flavoprotein dehydrogenase): enables, IDA PMID:10423253
- GSTO1 (glutathione S-transferase omega 1): enables, ISS
- CYB561D1 (cytochrome b561 family member D1): enables, IBA; IEA
- SCD (stearoyl-CoA desaturase): enables, ISS; IEA

Genes annotated directly: enables, IEA (174):
A0A287APX3, A0A287ASH7, A0A5G2RCU2, ACOX1, ACOX2, ADH1C, ADH4, ADH5, ADHFE1, ADI1, AIFM1, AIFM2, AIFM3, AKR1A1, AKR1B1, AKR1C1, AKR1C2, AKR1C3, AKR1C8, AKR1D1, AKR1E2, AKR7A2, ALDH16A1, ALDH18A1, ALDH1A1,
ALDH1A2, ALDH1A3, ALDH1B1, ALDH1L1, ALDH1L2, ALDH2, ALDH3A1, ALDH3A2, ALDH3B1, ALDH3B2, ALDH4A1, ALDH5A1, ALDH6A1, ALDH7A1, ALDH8A1, ALDH9A1, ALOX12, ALOX12B, ALOX15, ALOX15B, ALOX5, ALOXE3, AOX1, AOX2, AOX4,
APEX1, ASPDH, BBOX1, COX2, CP, CRYL1, CRYZ, CRYZL1, CYB561, CYB561A3, CYB561D2, CYB5R1, CYB5R3, CYB5R4, CYBB, CYBRD1, CYP1A2, CYP2D6, CYTB, DCT, DHFR, DLD, DPYD, DUOX1, DUOX2,
EHHADH, ERO1A, F8, FADS1, FADS2, FADS3, FADS6, FASN, FDXR, FRRS1, GFER, GFUS, GLUD1, GMPR, GMPR2, GSR, GSTK1, GSTO2, GULO, HADH, HADHA, HAO1, HAO2, HEPH, HEPHL1,
HIBADH, I3LV77, IL4I1, IMPDH1, IMPDH2, KDM1A, KDM4B, LDHA, LDHB, LDHC, LOC100512795, LOC100515508, LOC100525099, LPO, MAOA, MAOB, MDH1, MDH2, MECR, MMACHC, MPO, MTRR, NDUFS1, NDUFV2, NNT,
NOS1, NOS2, NOS3, NOX1, NOX3, NOX4, NOX5, OSGIN1, OXNAD1, PAOX, PIPOX, POR, PPOX, PRDX2, PRDX3, PRDX4, PRDX5, PRDX6, PTGR1, PTGR3, PXDN, PYCR1, PYCR2, PYROXD1, PYROXD2,
QSOX1, QSOX2, RNLS, RRM2, RRM2B, RTN4IP1, SDHA, SDHB, SMOX, SNCA, SORD, SQOR, SUOX, TMLHE, TP53I3, TXNRD1, TXNRD2, TXNRD3, TYR, TYRP1, UEVLD, VAT1, VAT1L, XDH

Genes annotated directly: enables, IBA (9):
- COQ6 (coenzyme Q6, monooxygenase)
- CYGB (cytoglobin)
- CYP51A1 (cytochrome P450 family 51 subfamily A member 1)
- DHRS13 (dehydrogenase/reductase 13)
- HSD11B1L (hydroxysteroid 11-beta dehydrogenase 1 like)
- I3LUY4
- LOC110261008 (very-long-chain 3-oxoacyl-CoA reductase-B)
- SELENOF (selenoprotein F)
- UQCRFS1 (ubiquinol-cytochrome c reductase, Rieske iron-sulfur polypeptide 1)

Genes annotated directly: enables, IEA; IBA (5):
- CPHL1 (ceruloplasmin and hephaestin like 1)
- CYB5R5 (cytochrome b5 reductase 5 (putative))
- IYD (iodotyrosine deiodinase)
- KDM1B (lysine demethylase 1B)
- NDOR1 (NADPH dependent diflavin oxidoreductase 1)

Identifier: GO:0016491
Synonyms: redox activity
Parent terms: is a catalytic activity
Child terms with annotated genes: monooxygenase activity (120); steroid dehydrogenase activity (28); oxidoreductase activity, acting on CH-OH group of donors (129); oxidoreductase activity, acting on the CH-CH group of donors (51); oxidoreductase activity, acting on the CH-NH2 group of donors (21); oxidoreductase activity, acting on the CH-NH group of donors (26); oxidoreductase activity, acting on NAD(P)H (58); oxidoreductase activity, acting on other nitrogenous compounds as donors (13); oxidoreductase activity, acting on a sulfur group of donors (60); oxidoreductase activity, acting on a heme group of donors (6); oxidoreductase activity, acting on diphenols and related substances as donors (4); oxidoreductase activity, acting on peroxide as acceptor (41); oxidoreductase activity, acting on single donors with incorporation of molecular oxygen (24); oxidoreductase activity, acting on paired donors, with incorporation or reduction of molecular oxygen (201); oxidoreductase activity, acting on superoxide radicals as acceptor (4); oxidoreductase activity, acting on metal ions (21); oxidoreductase activity, acting on CH or CH2 groups (12); oxidoreductase activity, acting on iron-sulfur proteins as donors (2); oxidoreductase activity, acting on the aldehyde or oxo group of donors (39); oxidoreductase activity, acting on phosphorus or arsenic in donors (3); oxidoreductase activity, acting on X-H and Y-H to form an X-Y bond (4); dioxygenase activity (92); transmembrane monodehydroascorbate reductase activity (2)
